netherton
Homo sapiens, Harmonizome dataset GeneRIF Biological Term Annotations

Set type: biological term
Association: gene-biological term associations from literature-supported statements describing functions of genes
Measurement: association by literature curation

Genes (8):
- DSG1 (desmoglein 1)
- DSC1 (desmocollin 1)
- TGM3 (transglutaminase 3)
- CDSN (corneodesmosin)
- KLK7 (kallikrein related peptidase 7)
- KLK5 (kallikrein related peptidase 5)
- SPINK5 (serine peptidase inhibitor Kazal type 5)
- TGM1 (transglutaminase 1)
